# FOXI2 (forkhead box I2)

Organism: Homo sapiens
Source: ChEA3 tissue library, lung
Content: genes co-expressed with the factor in samples of this tissue

Co-expressed genes (300):
RP11-350E12.5, RBBP8P1, ANKRD34A, LMOD2, KLF15, RP11-329N22.2, GDF7, ERLIN2, AC004019.10, RP5-928E24.4, STAR, AC092638.2, RP11-638L3.4, IFNL3P1, OR7E148P, AICDA, UCN3, ARK2C, NTNG2, RP1-296G17.3, ADAMTS18, MAFA, HS3ST3B1, CRB1, AFF2,
RASA4B, GAN, GAD2, RPS2P45, IBA57, NOVA1, SLITRK2, ABC7-42418200C9.1, TBR1, CTD-2062F14.2, RIPPLY3, SYCP3, FAM110D, ADCYAP1R1, FOXB1, PCBD2, HS3ST4, OR8B5P, TGM6, POM121L9P, AC008694.3, ADPRHL1, TNRC18P3, SENP2, MED15P6,
BCL10, DUSP8P2, PROP1, NF1P7, GPR45, GSTA10P, RP1-142F18.2, LLNLF-136C3.1, SLC25A6P1, RP11-290L1.6, OR52E3P, OR4G11P, DPPA5, RP11-191L9.5, REXO1L8P, U40455.1, VN1R87P, ACTR3BP6, DUSP8P1, CYP1D1P, PMEL, NLRP4, AC019178.3, KRTAP4-16, PCDH8P1,
AC083899.1, SYT12, PRAMEF33, ADRB1, GARIN1B, TMEM252, ZNF688, SLC22A7, RP5-837O21.2, THAP12P6, AC008686.1, CELF5, UBE3D, RS1, TMPRSS11B, RP11-54D18.2, RP11-417L14.1, KB-1980E6.2, CHRD, SPATA31D1, MIR9-1HG, DUX4L9, ATP8A2, MSX1, FIS1,
RP11-1223D19.5, SH2D7, ZNF492, PLEKHG7, PPIAL4G, RLIMP2, PAK5, RP11-333A23.2, ALG14, CCDC179, AC026369.1, AC074141.3, TCEANC, MOBP, POU4F2, AFMID, RP4-791K14.2, PSD4, MEIOSIN, GAPDHP52, TMEM41A, DSTNP1, GABRA1, AC060834.2, DLX3,
MDGA2, GRIA4, SPDYE7P, POU3F3, RP11-252A24.2, CFAP251, AC140725.8, HAO2, TRMT9B, UCP3, LMX1A, ZNF705D, AC004386.4, RPL23AP35, SKIDA1, CRIPT, TRAF6P1, LHFPL3, FAM180B, ENPP7, DMRTB1, USP27X, OR7E37P, NOXRED1, RP11-333E13.4,
PROCA1, RP11-159K7.1, STRN3, AQR, ANKRD20A9P, ASGR1, GDF5-AS1, GOLGA2P6, AC115115.4, ZNF285, DUTP4, IRGC, SLC25A48, IGKV3OR22-2, CBX1P5, SLC25A5P9, RP11-51E20.1, DNAJB5P1, AC110754.3, KLF8P1, CST8, OR4K5, MEP1AP4, RP5-964H19.2, RP11-558F24.2,
RPLP0P2, RPL6P21, BOD1L2, KYNUP3, RP11-959F10.5, NAA11, RP1-131F15.2, HINT3, EPO, ACTG1P16, NIFKP4, RP11-722G7.1, MICA, SLC29A4P1, RPL29P2, GCM1, TRDN, PURG, TEX2, CCNDBP1, OSTM1, MTND5P28, LCE1B, DPF1, PROSER3,
FUT2, MAS1, RP11-527L4.9, KCNS2, RND2, ZNF284, AC006987.6, AC002429.5, KDM3B, RPS3AP46, PRODH2, MTCO1P24, CPEB1, SERPINE3, AF165138.7, R3HDM2P2, SCLY, CENPUP2, PEAK3, POU5F1P5, RPL23AP22, LILRA5, TECTB, FAM197Y9, CDKL1,
DUX4, ZNF66, MTND4P20, FANCD2, TLCD2, OPRK1, EBF1, PXYLP1, CSPG5, PHB1P9, RP11-628J14.1, GPLD1, AC026271.5, RP11-350G24.2, CH507-42P11.1, CCL16, CXXC4, DAW1, DCAKD, GJA1P1, CDH4, RPS6P21, TUBAL3, SLC4A1, ETV3,
CICP27, CSF2RA, EMX2, CACNG3, CCDC170, UPP2, CTC-479C5.12, EMCN, SGPL1, RAB26, SFI1, IPO8P1, SIX3, AMER3, FAM76A, DLX6, LGI1, ZNF414, NPFFR1, SRARP, NRBF2P4, AC013470.8, EXOSC6, JAKMIP2, C2orf68,
CORIN, TERF2, HAUS2, FKBP9P1, PRR9, AC002310.17, MAPKBP1, CHRNA4, MYO16, AC096664.1, ZNF286B, CDH13, CD180, LCNL1, DPEP3, GOLGA8S, PAX2, RD3, SPRR2E, HNF1B, MYH7B, PPIL6, RUNX2, TCEANC2, GPR35
